Organism: Drosophila melanogaster
Source: Alliance of Genome Resources curated wild-type expression

Genes expressed here (3):
- svp (seven up): (embryonic stage 11, RNA in situ) PMID:18089014
- so (sine oculis): (embryonic stage 11, in situ reporter) PMID:18089014; (embryonic stage 12, in situ reporter) PMID:18089014
- tll (tailless): (embryonic stage 11, in situ reporter) PMID:12835380

Structure: Ppd16 neuroblast
Neuroblast 16 of the dorsal posterior protocerebrum.
Identifier: FBbt:00005942
Parent terms: is a dorsal posterior protocerebral neuroblast
